Organism: Drosophila melanogaster
Source: Gene Ontology annotations
Aspect: molecular function
Evidence codes: IBA biological aspect of ancestor; IEA electronic annotation

Genes annotated directly (2):
- Nox: enables, IBA
- Duox: enables, IBA; IEA

GO term: superoxide-generating NAD(P)H oxidase activity
Catalysis of the reaction: NAD(P)H + O2 = NAD(P)H + O2-.
Identifier: GO:0016175
Parent terms: is a oxidoreductase activity, acting on NAD(P)H, oxygen as acceptor
Child terms with annotated genes: superoxide-generating NADPH oxidase activity (2)
